# dauer exit

Organism: Caenorhabditis elegans
Source: Gene Ontology annotations
Aspect: biological process
Evidence codes: IGI genetic interaction; IMP mutant phenotype

Exit from the facultative diapause of the dauer (enduring) larval stage of nematode development.

Genes annotated directly (11):
- bpnt-1 (3'(2'),5'-bisphosphate nucleotidase 1): involved in, IMP PMID:27397889
- daf-2 (Insulin-like receptor subunit beta;Protein kinase domain-containing protein;receptor protein-tyrosine kinase): involved in, IMP PMID:9790527
- daf-22 (Non-specific lipid-transfer protein-like 2): involved in, IMP PMID:19174521
- daf-25 (Dauer abnormal formation protein 25): involved in, IMP PMID:21124868
- daf-31 (N-alpha-acetyltransferase daf-31): involved in, IMP PMID:25330189
- hcf-1 (Host cell factor homolog hcf-1): involved in, IGI with daf-2 PMID:18828672
- hlh-13 (Helix-loop-helix protein 13): involved in, IMP PMID:19103192
- hlh-25 (Helix-loop-helix protein 25): involved in, IMP PMID:26438299
- lag-1 (Suppressor of hairless protein homolog): involved in, IGI with daf-7 PMID:18599512
- lin-12 (lin-12/Notch intracellular domain): involved in, IGI with daf-7 PMID:18599512
- nuo-1 (NADH dehydrogenase): involved in, IMP PMID:11410594

Identifier: GO:0043054
Synonyms: exit from nematode dormancy
Parent terms: is a exit from diapause; part of dauer larval development
